CXXC1 (CXXC finger protein 1)
Homo sapiens, ChEA3 tissue library, skin

Content: genes co-expressed with the factor in samples of this tissue

Co-expressed genes (300):
TELO2, NDOR1, ANAPC2, REXO1, TMEM259, SF3A2, NEURL4, RHOT2, DCAF15, SAMD1, SART1, BAG6, RANGAP1, HGS, CAPN15, DGKZ, U2AF2, CLASRP, ZNF205, TAF1C, CHTF18, USP5, CLUH, SCRIB, RAB1B,
STRN4, CHMP1A, PPP1R16A, INO80E, STARD3, MBD3, TRABD, DUS3L, ZNF653, WASH7P, HSF1, ZNF316, CENPT, SNRNP70, RECQL4, RBM42, PPP6R1, CIZ1, NELFB, CPSF1, LRRC45, VARS1, KLHL17, KLC2, FBXL19,
ATN1, PRPF19, SGTA, PAK4, DDX54, ARHGDIA, ATXN2L, PSMD3, GPS1, INPPL1, USF2, XAB2, FBXL6, RABL6, CACTIN, CDC37, ARHGAP33, ZMYND19, H1-10, FZR1, SH3GLB2, MIB2, TAF6L, ERF, PTMS,
KHSRP, PCNX3, KAT2A, SRRT, GTPBP6, KMT2B, LMNB2, THOP1, SF1, MAP2K7, GIT1, FBF1, FBRS, MED25, ZNF598, PAQR4, SETD1A, CCHCR1, C1orf159, CRTC2, SYMPK, CFL1, CENPB, CIC, CCAR2,
SCAF1, SLC66A2, PIGQ, TBL3, AMH, RAB35, TRMT2A, PPP1R12C, CC2D1A, RNF126, TRAF7, RANBP3, PTBP1, TEPSIN, FKBP4, CSNK1G2, CCDC116, CEP131, RALY, SLC27A4, HIRA, GNA11, PFKL, DGCR2, SCX,
FOXM1, GSK3A, PRKACA, CASKIN2, ATXN7L3, HDAC10, UBALD1, INTS11, TNK2, CDC34, AKT2, MAP7D1, ZFTRAF1, MED24, GNB2, E2F4, DTX3, DNM2, FKBP8, EDC4, BTBD2, ATAD3A, ADRM1, PRR22, CCDC86,
PRKCSH, DAZAP1, STK11, DOHH, UBE2M, SENP3, PTPA, SSRP1, TOMM40, EIF4G1, NAPA, MED15, TPRN, TAOK2, BOP1, ADAT3, TRMT1, MAF1, ZDHHC18, GNL1, CPT1B, ZMIZ2, CTDP1, MTA2, STX5,
ACAP3, DHX37, CLPTM1, TRIM28, UPF1, PES1, POLD1, PFN1, MTA1, MTCH1, SBF1, UBE2J2, CD2BP2, SF3B4, MAEA, PKMYT1, RPS6KA4, LMF2, RNF40, EIF5A, RTEL1, TUBB4B, ATG4D, PPP6R2, DHX38,
ZNF787, AP1B1, WIZ, RPUSD1, GRK2, MAP2K2, EML3, E4F1, SPATA25, ABHD17A, PRRC2A, FAAP100, CDH24, PIAS4, PTOV1, LZTR1, KATNB1, WDR18, SPEM1, APH1A, CTDNEP1, NCLN, DUS1L, AKT1S1, SIN3B,
DVL3, CNOT3, ZNF865, TAB1, MRPS34, GLYR1, AAMP, TSC22D4, TBC1D10B, ZC3H18, OGFR, PLCB3, SUPT5H, PKN3, IRF2BP1, USP20, TBC1D9B, DVL1, RCE1, SF3A1, KLF16, TRBV5-8, SF3B2, MLF2, MIGA2,
MRPL4, SZRD1, SHKBP1, DYNC2I2, LIME1, RAD23A, MED16, PLEKHM2, CEP170B, RAB5C, TEAD4, PPP5C, PHRF1, CPSF7, PPAN, ACTN4, INPP5J, TRIR, ATG2A, MBD6, PTGES2, HDGF, RAB11B, KIFC2, ZDHHC5,
ATP6V0C, LLGL1, FAM193B, COPE, SLC25A39, ZC3H3, PPFIA3, H1-0, SGSM3, STUB1, TNPO2, DHX34, BAP1, RNF167, PIEZO1, NOC2L, OGDH, SGSM2, CTD-2318O12.1, SNRPB, CLPTM1L, ACIN1, NDUFV1, RBM10, MAZ
